Curated Gene Ontology annotations of one organism
Evidence codes: ISS sequence or structural similarity

5'-3' DNA helicase activity (molecular function, GO:0043139)
- dnaB (Replicative DNA helicase DnaB): enables, ISS

ATP hydrolysis activity (molecular function, GO:0016887)
- dnaB: enables, ISS

Organism: Mycobacterium intracellulare
